embryonic heart tube morphogenesis (GO:0003143)
Danio rerio, FishEnrichr library GO Biological Process GeneRIF Predicted zscore

Set type: genes predicted for the term from their co-expression with genes already linked to it

Genes (72):
actc2, actn2b, ahr2, arf1, bmp10, cav1, cdh5, clint1a, crip2, dtnba, dusp6, ehd1b, eng, epas1b, fam53b, fermt2, flt1, gas6, gata5, gata6, heg1, hspb11, hspb7, igf2b, igfbp6b,
il6st, itga5, jam3b, kcnh6a, kdr, ldb3a, lpp, lrrc39, ltbp3, mcamb, mical2a, msna, msrb3, mustn1b, myo18ab, myo1cb, nkx2-5, notch1b, nppa, nppb, pard6gb, popdc1, popdc2, ppp2r3a, rhoua,
rnf207b, rock2a, ror2, rpl22, ryk, septin9a, smad1, snx5, tbx20, tgfb3, tmem88a, tnnt2a, tp53bp2a, tpm4a, trim63a, trpv4, uqcrb, vclb, yap1, ybx1, zeb1b, zfpm1
